Organism: Homo sapiens
Source: Probes & Drugs

Targets (21):
- LON_2: inhibitor; covalent
- PSMA1 (proteasome 20S subunit alpha 1): biochemical pActivity 7.31
- PSMA2 (proteasome 20S subunit alpha 2): biochemical pActivity 7.31
- PSMA3 (proteasome 20S subunit alpha 3): biochemical pActivity 7.31
- PSMA4 (proteasome 20S subunit alpha 4): biochemical pActivity 7.31
- PSMA5 (proteasome 20S subunit alpha 5): biochemical pActivity 7.31
- PSMA6 (proteasome 20S subunit alpha 6): biochemical pActivity 7.31
- PSMA7 (proteasome 20S subunit alpha 7): biochemical pActivity 7.31
- PSMA8 (proteasome 20S subunit alpha 8): biochemical pActivity 7.31
- PSMB1 (proteasome 20S subunit beta 1): biochemical pActivity 7.31
- PSMB10 (proteasome 20S subunit beta 10): biochemical pActivity 7.31
- PSMB11 (proteasome subunit beta 11): biochemical pActivity 7.31
- PSMB2 (proteasome 20S subunit beta 2): biochemical pActivity 7.31
- PSMB3 (proteasome 20S subunit beta 3): biochemical pActivity 7.31
- PSMB4 (proteasome 20S subunit beta 4): biochemical pActivity 7.31
- PSMB5 (proteasome 20S subunit beta 5): biochemical pActivity 7.31
- PSMB6 (proteasome 20S subunit beta 6): biochemical pActivity 7.31
- PSMB7 (proteasome 20S subunit beta 7): biochemical pActivity 7.31
- PSMB8 (proteasome 20S subunit beta 8): biochemical pActivity 7.31
- PSMB9 (proteasome 20S subunit beta 9): biochemical pActivity 7.31
- PUP1: inhibitor; covalent

Compound: OMURALIDE
